Organism: Homo sapiens
Source: miEAA, GO Annotations indirect mature

microRNAs (13):
- hsa-miR-1270
- hsa-miR-128-3p
- hsa-miR-155-5p
- hsa-miR-216a-3p
- hsa-miR-3681-3p
- hsa-miR-4434
- hsa-miR-4516
- hsa-miR-4531
- hsa-miR-4635
- hsa-miR-5703
- hsa-miR-583
- hsa-miR-620
- hsa-miR-873-5p

microRNA set: histidine ammonia-lyase activity (GO:0004397)
